# Rbbp6

Organism: Mus musculus
Source: miEAA, NPInter mature

microRNAs (5):
- mmu-miR-540-3p
- mmu-miR-2136
- mmu-miR-223-3p
- mmu-miR-1933-3p
- mmu-miR-342-3p
